Organism: Schizosaccharomyces pombe
Source: Gene Ontology annotations
Aspect: molecular function
Evidence codes: IBA biological aspect of ancestor; IEA electronic annotation; IMP mutant phenotype

Genes annotated directly (1):
- hcs1: enables, IMP PMID:8750242; IEA; IBA

GO term: hydroxymethylglutaryl-CoA synthase activity
Catalysis of the reaction: acetoacetyl-CoA + acetyl-CoA + H2O = (S)-3-hydroxy-3-methylglutaryl-CoA + CoA + H+.
Identifier: GO:0004421
Parent terms: is a acyltransferase activity, acyl groups converted into alkyl on transfer
